# SMAD1 (SMAD family member 1)

Organism: Homo sapiens
Source: ChEA3, Enrichr query co-occurrence library
Content: the 300 genes that most often appear with the factor in gene lists submitted for enrichment analysis

Co-occurring genes (298):
NCOA3, JUN, EGR1, MYC, PXDN, BHLHE40, FOS, PIK3R1, TCF7L2, CDKN1A, CCND1, STAT3, DUSP6, KLF4, DLEC1, HIF1A, SMAD3, PKN1, HOOK2, VIM, LRIG1, PRNP, KLF6, CEBPB, CTDSP2,
SMAD4, PIGU, ETS2, FOXO3, SOX4, SMAD7, ID3, ETS1, GJA1, APP, ATF3, NFKB1, HHAT, VEGFA, IGF1R, DDIT4, DDR2, DUSP12, FOXO1, STAT1, NR3C1, THBS1, FN1, SGK1, PDPK1,
CD44, ITGA6, RHOB, JUNB, CCN2, ZFP36L1, BCL2, NFIB, NFKBIA, ITM2C, TRAF3, BCL6, AURKB, ACTN1, CTNNB1, TGFBR2, PLK2, ID2, FOSL2, GADD45A, CEBPD, NFIL3, MEF2C, CCND2, IRS2,
DPYSL2, EGFR, ERRFI1, NRP1, DUSP4, IRF1, PLPP3, RUNX1, NRIP1, HOOK1, BTG2, EP300, TNFRSF1A, SOCS3, NDRG1, SPARC, FYN, CELSR1, SMAD2, TGIF1, ANXA1, EPAS1, PTP4A3, TIMP3, IRS1,
FOXP1, BTG1, CITED2, JUP, ID1, CDK6, TXNIP, NOTCH1, NFIA, ANXA2, TSC22D1, PTEN, FLNB, MCL1, JUND, POLR1B, GATD3, F2R, KLF10, CD9, SDC4, KITLG, FKBP5, RGS2, CLIC4,
ESR1, EFNA2, PBX1, ITGB1, NEDD9, FGFR1, LPP, JAG1, EMP1, MYH9, SERPINB8, PRKCSH, PHLDA1, HSPB1, ICAM1, GLUL, ARID5B, SLC38A2, AHNAK, MAF, XBP1P1, ITGAV, ZEB2, CSTB, LIMA1,
PLPPR3, TUBB6, NR4A1, CHEK2, SOX9, LMNA, EFNB2, SOCS2, CLU, ATP1B1, MARCKS, GNPDA1, CCN1, PCDHB16, ABCA1, LONP1, SERPINE1, RBMS1, AKAP12, BCL2L11, NFE2L2, KLF3, AHR, SP1, NR2F2,
TGFBI, TP53, CAV1, PSAT1, HSPA5, B2M, POLR1G, IFITM3, GADD45B, RUNX2, IL6ST, SATB1, ADM, TGM2, TINAGL1, CNN3, IGFBP3, GADD45G, LAMC1, HIVEP2, RND3, PPARG, FNDC3B, VCAN, ZEB1,
MMP2, SMAD5, SQSTM1, LPAR1, TRIB1, CXCL10, HMOX1, TIMP2, SMIM29, DPYSL3, KLF9, MDM2, RXRA, NUAK1, HSP90AA1, DNPEP, CREB1, HBEGF, COL4A2, ATXN1, DAPK1, CXCR4, PDE4B, TNC, COL4A1,
SLC2A1, JAK1, ACTB, TNS3, GSK3B, CREBBP, PFKFB3, BASP1, ABLIM1, TCF12, CRIM1, SMARCA2, GRB10, ARRDC3, LITAF, BRIP1, ZFP36L2, PMEPA1, DST, MAFF, ZFP36, TUBA1A, RELA, IQGAP1, PITRM1,
IFRD1, CEMIP2, KIT, TFRC, NAMPT, LMO2, BCL11A, RB1, IER3, TGFB2, MRTFA, PRKCA, TOB1, SPTBN1, ELK3, SERPINE2, SELENOP, LEF1, CALD1, HERPUD1, SLC38A1, DAB2, MYO10, NFKBIZ, JARID2,
PRDM1, LGALS3BP, TSPAN5, SDC1, FANCA, PDLIM1, MAP3K1, MXI1, SRC, TLE1, CEBPA, KLF5, VCAM1, VSIG2, TJP1, ZFHX3, EZR, SLC7A11, RORA, CNTN1, ENC1, CDKN1B, LGALS3
